Organism: Bos taurus
Source: Gene Ontology annotations
Aspect: cellular component
Evidence codes: IEA electronic annotation

Genes annotated directly (1):
- DONSON (DNA replication fork stabilization factor DONSON): part of, IEA

Further genes annotated to more specific terms (18):
A0A3Q1MFW6 A0A3Q1MGF7 CDC5L HELB PLRG1 POLA1 POLA2 POLD1 POLD2 POLD3 POLD4 PRIM1 PRIM2 PRPF19 SMARCAL1 TONSL TWNK XPA

GO term: replisome
A multi-component enzymatic machine at the replication fork which mediates DNA replication. Includes DNA primase, one or more DNA polymerases, DNA helicases, and other proteins.
Identifier: GO:0030894
Parent terms: is a protein-DNA complex; part of replication fork
Child terms with annotated genes: nuclear replisome (18)
